Organism: Macaca mulatta
Source: Gene Ontology annotations
Aspect: molecular function
Evidence codes: IEA electronic annotation

Genes annotated directly (2):
- SLC25A12 (solute carrier family 25 member 12): enables, IEA
- SLC25A13 (solute carrier family 25 member 13): enables, IEA

GO term: aspartate:glutamate, proton antiporter activity
Enables the transfer of a solute or solutes from one side of a membrane to the other according to the reaction: H+(out) + L-aspartate(in) + L-glutamate(out) = H+(in) + L-aspartate(out) + L-glutamate(in).
Identifier: GO:0000515
Parent terms: is a L-aspartate transmembrane transporter activity; is a L-glutamate:proton antiporter activity
